Organism: Xenopus laevis
Source: Alliance of Genome Resources disease annotations
Evidence codes: IEA electronic annotation

Associated genes (1):
- sycp3.L (synaptonemal complex protein 3 L homeolog): implicated via orthology, IEA based on SYCP3 (Hsa)

Disease: spermatogenic failure 4
A spermatogenic failure that is characterized by autosomal dominant inheritance of nonobstructive azoospermia caused by meiotic abnormalities that has material basis in mutation in the SYCP3 gene on chromosome 12q23.
Identifier: DOID:0070176
Synonyms: Arrest of Spermatogenesis; Azoospermia Due To Perturbations Of Meiosis; Azoospermia With Maturation Arrest; Spermatogenesis arrest; SPERMATOGENESIS MATURATION ARREST; SPGF4
Parent terms: is a autosomal dominant disease; is a spermatogenic failure; is a azoospermia
